# protein phosphatase 2B binding

Organism: Homo sapiens
Source: miEAA, miRPathDB GO Molecular function mature

microRNAs (1):
- hsa-miR-7106-3p
